Organism: Rattus norvegicus
Source: Rat Genome Database disease ontology annotations
Evidence codes: ISO sequence orthology

Genes annotated directly (1):
- Ggcx (gamma-glutamyl carboxylase): ISO from CTD; ISO from OMIM; ISO PMID:17110937; 1 more

Disease: Pseudoxanthoma Elasticum-Like Disorder with Multiple Coagulation Factor Deficiency
Identifier: DOID:9003245
Synonyms: BODY SKIN HYPERLAXITY DUE TO VITAMIN K-DEPENDENT COAGULATION FACTOR DEFICIENCY; PXE-Like Disorder with Multiple Coagulation Factor Deficiency
Parent terms: is a pseudoxanthoma elasticum; is a Coagulation Protein Disorders
